# abdominal dorsal muscle cell

Organism: Drosophila melanogaster
Source: FlyBase phenotype annotations (phenotypic class, or the anatomical structure affected)

Any muscle cell (FBbt:00005074) that is part of some abdominal dorsal muscle (FBbt:00058979).

Genes whose perturbation gives this phenotype (1):
- lin-28 (lin-28): lin-28<dF30> PMID:24963666

Identifier: FBbt:00003462
Parent terms: is a adult somatic muscle cell of abdomen; part of abdominal dorsal muscle
